Drug targets in DrugBank (Homo sapiens), drug, status and target genes

Bosentan (approved): EDNRB, EDNRA
Enrasentan (status not stated): EDNRB, EDNRA
IRL-1620 (status not stated): EDNRB
Macitentan (approved): EDNRB, EDNRA
Sitaxentan (approved, withdrawn): EDNRB, EDNRA
Tezosentan (status not stated): EDNRB, EDNRA
Inositol 1,3-Bisphosphate (experimental): EEA1
MAK-683 (status not stated): EED
Plitidepsin (status not stated): EEF1A2, PPT1
Diphthamide (experimental): EEF2
Lapatinib (approved): EEF2K, ERBB2, EGFR
S-(Methylmercury)-L-Cysteine (experimental): EFL1
Allitinib (status not stated): EGFR
Almonertinib (status not stated): EGFR
Falnidamol (status not stated): EGFR
Gefitinib (approved): EGFR
Icotinib (experimental): EGFR
Lazertinib (approved): EGFR
MDX-214 (status not stated): EGFR
Matuzumab (status not stated): EGFR
Mobocertinib (approved): EGFR
Naquotinib (status not stated): EGFR
Nazartinib (status not stated): EGFR
Necitumumab (approved): EGFR
Olmutinib (status not stated): EGFR
Osimertinib (approved): EGFR
Panitumumab (approved): EGFR
Pelitinib (status not stated): EGFR
Pyrotinib (status not stated): EGFR
Rindopepimut (status not stated): EGFR
Rociletinib (status not stated): EGFR
S-{3-[(4-ANILINOQUINAZOLIN-6-YL)AMINO]-3-OXOPROPYL}-L-CYSTEINE (experimental): EGFR
Zalutumumab (status not stated): EGFR
N-[(4-HYDROXY-8-IODOISOQUINOLIN-3-YL)CARBONYL]GLYCINE (experimental): EGLN1
Daprodustat (approved): EGLN3, EGLN2, EGLN1
Roxadustat (approved): EGLN3, EGLN2, EGLN1
Vadadustat (approved): EGLN3, EGLN2, EPAS1, HIF1A, EGLN1
Indomethacin (approved): EIF2AK2, PPARG, PTGR2, GLO1, AKR1C3, PPARA, PTGDR2, PTGS2, PTGS1, PLA2G2A
7-methyl-7,8-dihydroguanosine-5'-diphosphate (experimental): EIF4E, DCPS
7-methyl-GpppA (experimental): EIF4E, DCPS
